blepharocheilodontic syndrome 1
Rattus norvegicus, Rat Genome Database disease ontology annotations

A blepharocheilodontic syndrome that has material basis in heterozygous mutation in the CDH1 gene on chromosome 16q22.

Identifier: DOID:0080345
Synonyms: BCDS1
Parent terms: is a blepharocheilodontic syndrome
Evidence codes: ISO sequence orthology

Genes annotated directly (1):
- Cdh1 (cadherin 1): ISO from OMIM; ISO from ClinVar PMID:11747475
